# MSapappp

Organism: Caenorhabditis elegans
Source: WormBase anatomy annotations

Embryonic cell of pedigree MSapappp.

Genes expressed here (4):
- egl-18 (Putative transcription factor egl-18): WBPaper00004833
- elt-6 (Transcription factor elt-6): WBPaper00004833
- hlh-1 (Myoblast determination protein 1 homolog): WBPaper00001358 | enriched, WBPaper00061340
- unc-130 (Forkhead box protein unc-130): WBPaper00040986

Genes expressed here: enriched, WBPaper00061340 (299):
acr-15, acs-17, act-3, act-4, agxt-1, alh-12, alh-8, anmt-3, aqp-2, asd-2, atf-4, B0310.1, B0379.1, best-23, bgal-1, C02D5.2, C05D11.5, C05D9.3, C07E3.9, C08F1.11, C12D8.21, C16B8.4, C27B7.7, C27B7.9, C29F5.1,
C32E12.4, C33D9.8, C46G7.2, C48B6.9, C48E7.6, C49A1.10, C51E3.9, cah-5, calu-1, CD4.1, ceeh-2, ceh-13, ces-2, cest-16, cey-1, clec-233, clh-1, clhm-1, clik-1, cor-1, cpl-1, cpn-3, cpna-1, cpna-2, cri-2,
csq-1, cwn-2, D1086.12, D2007.1, D2045.9, D2063.1, D2092.4, deb-1, DH11.2, dhp-2, dhs-29, dim-1, dlc-1, dys-1, E01G4.3, E04F6.10, E04F6.9, EGAP4.1, emb-9, endu-1, epi-1, exc-15, exc-5, F07H5.13, F08F3.10,
F09B9.4, F10A3.11, F13D12.5, F13G3.10, F13G3.12, F13H10.5, F15B10.3, F19C7.3, F19C7.8, F20D6.10, F21C10.7, F21D9.4, F21H7.3, F31E3.2, F36F2.1, F37H8.5, F40F8.5, F41B4.1, F42H10.3, F43B10.1, F44B9.2, F44E5.3, F46C5.6, F47B10.8, F48F5.6,
F53A3.1, F53F10.1, F53G2.1, F54D11.3, fbxb-48, fbxb-59, fbxc-24, fbxc-27, fkb-4, fkb-5, gana-1, gei-15, glb-8, gldi-9, gly-4, gpd-2, gpd-3, gsnl-1, gst-22, gstk-2, gta-1, heh-1, hpo-28, hsp-12.1, hsp-12.2,
icl-1, igcm-2, ikb-1, ins-6, K02B7.3, K02D3.1, K07E8.6, K08C7.6, K08C7.7, K08E7.8, K09A9.6, K11D9.3, ketn-1, kvs-5, lbp-2, ldh-1, lec-2, lec-5, lect-2, let-2, let-268, lev-11, lev-9, lin-39, lpr-2,
M03B6.5, M03D4.4, M04G7.2, mai-1, math-4, mdh-1, mig-17, mig-18, mlc-1, mlc-2, mlc-3, mlp-1, mtcl-1, mtcu-2, mup-2, mxt-1, myo-3, nas-28, nas-39, ncs-4, nhl-1, nid-1, nrf-5, nssp-85, osg-1,
ost-1, pat-10, pat-2, pat-3, pat-9, pccb-1, pck-1, pck-2, pcp-5, pcyt-2.2, pfn-3, phy-2, picc-1, pqn-24, pqn-42, pqn-48, ptr-12, pvf-1, pxn-2, R03E9.2, R04B5.6, R05D7.1, R06A10.4, R151.1, ric-7,
rpl-7A, rplp-1, rrc-1, rsu-1, set-18, set-30, sfxn-5, sgca-1, sgcb-1, sgn-1, spi-4, spp-10, spp-15, spv-1, sri-11, srp-1, stn-2, strl-1, sup-12, sup-9, syg-1, syg-2, T02D1.8, T03G6.3, T05A7.1,
T05A7.11, T05A7.13, T05C12.15, T05G5.1, T09B4.8, T10G3.1, T12D8.9, T13C2.3, T13H5.1, T21B6.3, T22C1.6, T22H2.4, tag-18, tag-196, tag-278, test-1, tln-1, tmc-2, tmd-2, tni-1, tns-1, tnt-3, tsp-15, ttn-1, ttr-16,
ttr-35, ttr-36, twk-18, twk-31, twk-8, txt-14, unc-120, unc-15, unc-27, unc-44, unc-45, unc-54, unc-62, unc-68, unc-82, unc-87, unc-89, unc-95, unc-96, unc-97, unc-98, upb-1, W03G11.3, W04H10.5, W05F2.4,
W06A7.2, W08A12.2, Y37D8A.2, Y45F10B.13, Y47H10A.4, Y55B1BR.6, Y56A3A.7, Y57G11C.40, Y60A3A.21, Y69E1A.5, Y71F9AR.2, Y71H2B.4, Y73B3A.1, Y73F8A.26, Y82E9BR.6, Y9C2UA.1, ZC247.2, ZC374.2, zig-10, zig-7, ZK1058.9, ZK822.1, zmp-1, zoo-1

Identifier: WBbt:0006235
Parent terms: is a body wall muscle cell from MS lineage; is a embryonic cell; is a DLL muscle
